Organism: Aspergillus nidulans FGSC A4
Source: Gene Ontology annotations
Aspect: cellular component
Evidence codes: IBA biological aspect of ancestor

Genes annotated directly (2):
- ANIA_06553 (uncharacterized protein): part of, IBA
- ANIA_07499 (putative sister chromatid cohesion protein Mis4): part of, IBA

GO term: Scc2-Scc4 cohesin loading complex
A eukaryotically conserved heterodimeric protein complex (comprising adherin and the chromatid cohesion factor MAU2/Scc4/Ssl3) required for the loading of a cohesin, complex onto DNA.
Identifier: GO:0090694
Synonyms: Mis4-Ssl3 cohesin loading complex
Parent terms: is a SMC loading complex
